Organism: Homo sapiens
Source: DSigDB
Evidence: ChEMBL activity

Targets (2):
- CYP1A2 (cytochrome P450 family 1 subfamily A member 2): AC50 5011.87 nM
- CYP2D6 (cytochrome P450 family 2 subfamily D member 6 (gene/pseudogene)): AC50 2511.89 nM; Potency 2511.9 nM

Compound: berberine
